# ZNF480 (zinc finger protein 480)

Organism: Homo sapiens
Source: ChEA3 tissue library, urinary
Content: genes co-expressed with the factor in samples of this tissue

Co-expressed genes (300):
CCDC169 ADAM32 TRAPPC3L DDHD1 RP11-749H20.3 TPH2 TECRL CFAP69 AP002962.1 FBXO15 PGBD2 NXNL2 TEX9 INTU LCLAT1 ZC3H11D KCNV1 EPPIN AL023806.1 ZDHHC15 CYP46A1 FRK TMC2 ANKRD20A19P CYB5R4
AKR1B15 ASTN2 IGFL4 CCDC144A SRD5A1 TIGD1 ALPK1 SHISA9 KYNU ERVW-1 RP11-536C10.3 ZNF670-ZNF695 FGF13 B4GALNT2 EFHC1 RP11-47I22.4 MTRFR ZSCAN30 ZNF37A SPATA6L NOPCHAP1 CCDC122 SLFN12L PRDM7 GADL1
POU5F2 CCDC83 EFCAB3 DYNAP SHC4 ZNF471 PUS7L STK33 C4BPB SPTLC3 EFCAB6 TCAF2 TEX35 SZT2 AC008072.1 CAPS2 ALG11 FAM241A IQCF3 NEGR1 POTEC ATP9B FAM228B RP1-76C18.1 ZNF493
CCDC125 AC073333.1 RNASEL MIPOL1 RPAP2 TPRXL ZNF519 FSIP2 ARHGAP15 ODF2L UNC80 HTRA4 VNN3P ASB4 INO80C RGSL1 ZNF780A LINC02898 LCN15 FER PATE4 SLC22A25 ZNF280D HTN3 RP11-453N18.1
MYLK3 SCART1 POFUT3 RPL3L KPNA5 GSTO2 RP11-484L7.2 HTN1 CTD-2311M21.2 TTC7B RPS4XP5 HLA-DQA1 TMEM212 LHFPL5 CCDC90B SULT1B1 PRDM5 CMSS1 KIAA1328 NAPG UTS2B ZNF585A CCDC30 POC1B RP11-455G16.1
PCDHA4 AMN1 NFX1 ASB3 ATP10B AC000367.1 KLRD1 WDPCP PPIP5K2 RSPRY1 KRABD5 NEDD4 UGGT2 STK3 GCSAML CSMD3 DNAJC10 CYB5R5 ZNF562 MYORG FNTA ADAMTSL3 APOL4 CTD-2554C21.2 OLA1P3
OR11A1 RGR FAM111B TTC34 ZNF571 ABCA9 KIAA2012 ABCC9 REL BCAS3 CCDC144NL ZNF37BP GALR1 RP11-124L9.2 LECT2 RP11-9J18.1 RDH16 SPINK9 KLF8 ADGB AL136097.1 TRIM4 C4orf17 NPAP1 FCRL5
CLN5 REDIC1 CHRM5 ARHGEF9 KCNE4 HLA-L PARP15 C8orf34 SUCLG2P4 STK31 B3GAT1 ZNF200 BEND6 RP11-15J10.8 TFPI TMEM182 ZPBP2 MOSPD2 REXO1L1P ZNF717 FAM135B FAM47E CDKL5 CECR7 USP33
AC009060.1 ATXN3 TBC1D29P NAV3 CHP2 MAB21L3 TPM3P9 SERPINA10 RP5-1063M23.3 EFCAB5 CDKL3 C12orf60 POU2AF1 C12orf76 RP11-402K9.1 ZNF611 SDCCAG8 LDHAL6CP EPS15P1 TBCK DELEC1 DLEU1 CYP3A5 SULT1C5P ZNF736
USP15 ZNF333 CNGB1 RP11-460G11.2 RTKN2 FAM227B CHMP1B2P MROH7 USP17L2 ZNF470 RP11-619A10.1 VPS13B SFT2D2 TBC1D32 CCDC171 CRACR2A PDE6A PPP5D1P RASEF WHAMMP3 RABGAP1L SNX18P3 TOGARAM2 ZNF441 SERTAD4BP
LSAMP ASCC1 PATE2 MCFD2 LPAL2 ST8SIA1 RP11-646I6.3 DNAH11 OPRM1 ZNF365 CSTPP1 TBC1D8B WDR87 WFDC1 ZNF429 AC079753.4 WTIP TESPA1 WHAMMP2 ACSF3 GVQW1 CSPG4P12 ZNF44 ADH4 HELB
ZNF124 USP6 EYS AC017081.1 AC017081.3 FOXD4L5 ANKRD20A3P KCNB1 ATP5F1AP10 PGM5P2 OPHN1 RP5-1000K24.2 CFAP92 ANKEF1 GOLGA2P5 TTC6 RP11-1023L17.1 NAALADL2 XAF1 RUFY2 RP11-74M13.4 TNR ALG9 METTL8 CCDC144BP
